Organism: Mus musculus
Source: miEAA, GO Annotations indirect mature

microRNAs (18):
- mmu-miR-362-5p
- mmu-miR-1958
- mmu-miR-30e-5p
- mmu-miR-3084-3p
- mmu-miR-1896
- mmu-miR-5134-5p
- mmu-miR-15a-5p
- mmu-miR-3110-5p
- mmu-miR-216b-5p
- mmu-miR-340-5p
- mmu-miR-301b-3p
- mmu-miR-124-3p
- mmu-miR-3089-5p
- mmu-miR-1195
- mmu-miR-1199-5p
- mmu-miR-3069-5p
- mmu-miR-5135
- mmu-miR-1264-3p

microRNA set: vesicle budding from membrane (GO:0006900)
